Troyer syndrome
Homo sapiens, GenCC gene-disease validity submissions

Identifier: MONDO:0010156

Genes (1):
- SPART (spartin): definitive (autosomal recessive, ClinGen) PMID:18413476 PMID:20437587; supportive (autosomal recessive, Orphanet) PMID:12134148 PMID:20437587
